# PD227267

Organism: Homo sapiens
Source: Probes & Drugs

Targets (5):
- RORC (RAR related orphan receptor C): biochemical pActivity 4.95
- MEN1 (menin 1): biochemical pActivity 5.55
- KMT2A (lysine methyltransferase 2A): biochemical pActivity 5.55
- TDP1 (tyrosyl-DNA phosphodiesterase 1): biochemical pActivity 4.1
- PAX8 (paired box 8): cellular pActivity 5.22
